Derlin-1-VIMP complex
Mus musculus, Gene Ontology annotations

A protein complex containing, in mammals, Derlin-1 and VCP-interacting membrane protein (VIMP). The complex links the p97/VCP-containing ATPase complex with Derlin-1 during translocation of protein substrates from the endoplasmic reticulum to the cytosol for degradation by the cytosolic proteasome.

Identifier: GO:0036502
Synonyms: Derlin-1/VIMP complex
Parent terms: is a membrane protein complex; is a endoplasmic reticulum protein-containing complex; part of endoplasmic reticulum membrane
Aspect: cellular component
Evidence codes: IBA biological aspect of ancestor; IEA electronic annotation; ISO sequence orthology

Genes annotated directly (2):
- Selenos (selenoprotein S): part of, IBA; IEA; ISO
- Derl1 (Der1-like domain family, member 1): part of, IEA; ISO
